Disease: autoinflammatory disease, multisystem, with immune dysregulation, X-linked
Species: Homo sapiens
Database: GenCC gene-disease validity submissions
Identifier: MONDO:0957494

Genes (1):
- DOCK11 (dedicator of cytokinesis 11): limited (x-linked, Ambry Genetics); strong (x-linked, ClinGen) PMID:15710388 PMID:32135276; strong (x-linked, PanelApp Australia) PMID:36952639
